# gonadoblastoma

Organism: Homo sapiens
Source: Harmonizome dataset HPO Gene-Disease Associations
Set type: phenotype
Association: gene-phenotype associations by mapping disease genes to disease phenotypes
Measurement: association by data aggregation

A cell type benign neoplasm that is composed_of a mixture of gonadal elements. (Human Disease Ontology, DOID_3301)

Genes (7):
KCNQ1OT1, DHH, MAP3K1, H19, WT1, NSD1, CDKN1C

Link: http://compbio.charite.de/hpoweb/showterm?id=HP:0000150
